Organism: Homo sapiens
Source: miEAA, miRTarBase mature

microRNAs (3):
hsa-let-7c-5p, hsa-miR-1301-3p, hsa-miR-221-3p

microRNA set: WDR61
